Organism: Homo sapiens
Source: Gene Ontology annotations
Aspect: biological process
Evidence codes: IEA electronic annotation

Genes annotated directly (1):
- INHBA (inhibin subunit beta A): involved in, IEA

Further genes annotated to more specific terms (4):
SPRY1 PDCD4 MIR21 TGFBR3

GO term: cardiac fibroblast cell development
The process whose specific outcome is the progression of a cardiac fibroblast over time, from its formation to the mature state. A cardiac fibroblast is a connective tissue cell of the heart which secretes an extracellular matrix rich in collagen and other macromolecules.
Identifier: GO:0060936
Parent terms: is a cardiac cell development; part of cardiac fibroblast cell differentiation
Child terms with annotated genes: epicardium-derived cardiac fibroblast cell development (4)
